nucleosomal DNA binding
Homo sapiens, Harmonizome dataset GO Molecular Function Annotations 2025

Interacting selectively and non-covalently with the DNA portion of a nucleosome. (Gene Ontology, GO_0031492)

Link: http://amigo.geneontology.org/amigo/term/GO:0031492
Set type: molecular function
Association: gene-molecular function associations from curated gene annotations
Measurement: association by literature curation

Genes (35):
ACTL6A CHD4 DPEP2 DPEP3 GATAD2B H1-0 H1-1 H1-10 H1-2 H1-3 H1-4 H1-5 H1-6 H1-7 H1-8 H2AZ1 H3-3B H3-5 HDAC1 HDAC2 HMGA2 HNRNPC MACROH2A1 MTA2 NR4A1AS
POTEF RBBP4 RCC1 SMARCA4 SMARCB1 SMARCC1 SMARCC2 SMARCD2 SMARCE1 VRK1
